# Prolactinoma

Organism: Homo sapiens
Source: Orphanet rare diseases and associated genes

A rare, usually benign, neoplasm of the anterior pituitary gland that results in hyperprolactinemia. The most common clinical manifestations are amenorrhea and infertility in women; and impotence, decreased libido and infertility in men.

Associated genes (3):
- MEN1 (menin 1): major susceptibility factor, PMID:23321498
- AIP (AHR interacting HSP90 co-chaperone): major susceptibility factor, PMID:22319033 PMID:23321498
- CDH23 (cadherin related 23): major susceptibility factor, PMID:28413019

Identifier: ORPHA:2965
Parent terms: is a Functioning pituitary adenoma; is a Hyperpituitarism; is a Rare male infertility due to hypothalamic-pituitary-gonadal axis disorder; is a Rare female infertility due to hypothalamic-pituitary-gonadal axis disorder
